GO term: negative regulation of interleukin-6-mediated signaling pathway
Species: Mus musculus
Database: Gene Ontology annotations
Description: Any process that decreases the rate, frequency or extent of an interleukin-6-mediated signaling pathway.
Identifier: GO:0070104
Synonyms: negative regulation of IL-6-mediated signaling pathway; negative regulation of interleukin-6-mediated signalling pathway
Parent terms: is a negative regulation of cytokine-mediated signaling pathway; is a regulation of interleukin-6-mediated signaling pathway
Regulates: negatively regulates interleukin-6-mediated signaling pathway
Aspect: biological process
Evidence codes: IMP mutant phenotype; ISO sequence orthology

Genes annotated directly (2):
- Ptpn2 (protein tyrosine phosphatase, non-receptor type 2): involved in, IMP PMID:20484139; ISO
- Il6st (interleukin 6 signal transducer): involved in, ISO
